PD233397
Homo sapiens, Probes & Drugs

Targets (4):
- EPHA4 (EPH receptor A4): biochemical pActivity 4.71
- MAPT (microtubule associated protein tau): biochemical pActivity 4.75
- TDP1 (tyrosyl-DNA phosphodiesterase 1): biochemical pActivity 6.4
- TGR: biochemical pActivity 4.47
